Organism: Saccharomyces cerevisiae S288C
Source: Saccharomyces Genome Database phenotype annotations

Genes whose perturbation gives this phenotype (6):
- GAP1 (amino acid permease GAP1): null, classical genetics PMID:9409822
- SEC13 (GTPase-activating protein SEC13): conditional, classical genetics, permissive temperature (24°C) PMID:9409822
- LST7 (Lst7p): unspecified, classical genetics PMID:9409822
- LST4 (Lst4p): unspecified, classical genetics PMID:9409822
- LST8 (TOR complex subunit LST8): unspecified, classical genetics PMID:9409822
- SHR3 (Shr3p): null, classical genetics PMID:9409822

Phenotype: resistance to chemicals: increased (4-azaleucine)
Parent terms: is a resistance to chemicals: increased
